Transcription factor: Fosl2 (fos-like antigen 2) (part 1 of 2)
Species: Mus musculus
Database: TFLink, small- and large-scale evidence

Targets (6565):
1110004F10Rik, 1700064H15Rik, 1810049J17Rik, 2010315B03Rik, 2200002D01Rik, 2210016L21Rik, 2310022A10Rik, 2310033P09Rik, 2700049A03Rik, 4921504E06Rik, 4921508M14Rik, 4930455H04Rik, 4930503L19Rik, 4930523C07Rik, 4930550C14Rik, 4930553M12Rik, 4930579F01Rik, 4930583I09Rik, 4933415A04Rik, 4933424G06Rik, 4933427D14Rik, 5730596B20Rik, 6030452D12Rik, 6430548M08Rik, 6430550D23Rik,
6820408C15Rik, 9130213A22Rik, 9130230L23Rik, 9430015G10Rik, 9530068E07Rik, 9930022D16Rik, 9930111J21Rik1, 9930111J21Rik2, A330017A19Rik, A4galt, A730049H05Rik, A730061H03Rik, A830005F24Rik, A930003A15Rik, AA986860, Aaas, Aadacl2, Aadacl2fm3, Aak1, Aamp, Aars1, Aars2, Aarsd1, Aasdh, Abca1,
Abca17, Abca3, Abcb1a, Abcb1b, Abcb4, Abcb6, Abcb8, Abcc10, Abcc2, Abcd3, Abcd4, Abce1, Abcf1, Abcf3, Abcg2, Abhd10, Abhd12, Abhd13, Abhd16b, Abhd17b, Abhd17c, Abhd18, Abhd2, Abhd5, Abi3,
Abi3bp, Abitram, Abl2, Ablim1, Abr, Abraxas1, Abt1, Abtb1, Abtb3, Acaa1a, Acaca, Acad9, Acadsb, Acadvl, Acat2, Acat3, Acer2, Acer3, Acin1, Acly, Aco2, Acot4, Acot6, Acot7, Acot8,
Acox1, Acox2, Acox3, Acp2, Acp5, Acp6, Acsl1, Acsl3, Acsl4, Acsm3, Actb, Actg1, Actn1, Actn2, Actn4, Actr10, Actr1b, Actr2, Actr3, Acvr1, Acyp1, Adam10, Adam12, Adam19, Adam23,
Adam3, Adam32, Adam8, Adam9, Adamts10, Adamts6, Adamtsl2, Adamtsl4, Adamtsl5, Adap1, Adar, Adck5, Adcy10, Adcy3, Adcy7, Adgra1, Adgra2, Adgre1, Adgrg1, Adgrv1, Adh4, Adh5, Adh7, Adhfe1, Adipoq,
Adipor1, Adipor2, Adnp, Adnp2, Ado, Adora3, Adprh, Adprs, Adra1b, Adrm1, Adsl, Adss1, Adss2, Aebp2, Aen, Afdn, Aff1, Aff4, Afmid, Aftph, Agbl5, Agk, Ago1, Agpat1, Agpat3,
Agpat4, Agpat5, Agrn, Agrp, Agtpbp1, Agtrap, Agxt, Ahcy, Ahcyl1, Ahcyl2, Ahi1, Ahnak, Aida, Aif1, Aif1l, Aig1, Aimp1, Aip, Airim, Ak1, Ak4, Ak5, Ak8, Akap1, Akap10,
Akap11, Akap13, Akap7, Akirin1, Aknad1, Akr1a1, Akr1b1, Akr1b8, Akr1c14, Akr1c18, Akr1c20, Akt1s1, Akt2, Akt3, Alas1, Aldh18a1, Aldh1l1, Aldh3a1, Aldh3a2, Aldh7a1, Aldoa, Alg1, Alg14, Alg6, Alg8,
Alg9, Alkbh2, Alkbh3, Alkbh7, Alms1, Aloxe3, Alpk1, Alpk2, Als2, Alyref, Alyref2, Ambra1, Amd1, Amdhd2, Ammecr1l, Amn1, Amotl1, Amotl2, Ampd2, Ampd3, Amz1, Amz2, Anapc1, Anapc10, Anapc11,
Anapc13, Anapc2, Anapc4, Anapc5, Ang, Angpt1, Angptl2, Angptl4, Ank, Ank2, Ank3, Ankef1, Ankfy1, Ankle1, Ankle2, Ankmy1, Ankra2, Ankrd1, Ankrd12, Ankrd13c, Ankrd16, Ankrd17, Ankrd22, Ankrd24, Ankrd34a,
Ankrd35, Ankrd40, Ankrd44, Ankrd46, Ankrd50, Ankrd55, Ankrd6, Ankrd60, Anks1, Anks3, Anln, Ano10, Ano6, Ano7, Ano8, Anp32a, Anp32b, Anp32e, Antxr2, Anxa1, Anxa11, Anxa2, Anxa6, Anxa7, Aoc1l1,
Aoc1l3, Aox1, Aox4, Ap1ar, Ap1b1, Ap1g1, Ap1m1, Ap2a1, Ap2b1, Ap2m1, Ap3b2, Ap3d1, Ap3s2, Ap4e1, Ap5b1, Ap5s1, Ap5z1, Apba3, Apbb2, Apbb3, Apc, Apcs, Apex1, Api5, Apobec1,
Apobr, Apod, Apoe, Apoh, Apol6, Apol9a, Apol9b, Apon, Apoo, Appbp2, Appl1, Appl2, Aptx, Aqp3, Aqp7, Aqp9, Aqr, Araf, Arap1, Arap2, Arap3, Arc, Arcn1, Arf4, Arfgap2,
Arfgef2, Arfgef3, Arg2, Arhgap1, Arhgap10, Arhgap11a, Arhgap12, Arhgap15, Arhgap18, Arhgap19, Arhgap21, Arhgap22, Arhgap23, Arhgap24, Arhgap26, Arhgap31, Arhgap32, Arhgap39, Arhgap4, Arhgap40, Arhgap45, Arhgap8, Arhgdib, Arhgef1, Arhgef10,
Arhgef10l, Arhgef18, Arhgef19, Arhgef2, Arhgef26, Arhgef37, Arhgef40, Arid1a, Arid1b, Arid2, Arid3a, Arid3b, Arid4b, Arih1, Arih2, Ark2c, Ark2n, Arl11, Arl14ep, Arl15, Arl16, Arl2bp, Arl4c, Arl5b, Arl6ip4,
Arl6ip5, Arl6ip6, Arl8a, Arl8b, Arl9, Armc1, Armc6, Armc9, Armcx3, Armcx4, Armcx6, Armh1, Arpc3, Arpc5, Arpc5l, Arpin, Arrb1, Arrdc1, Arrdc2, Arrdc3, Arrdc4, Arsa, Arsb, Art2b, Art3,
Arx, Asah1, Asap1, Asap3, Asb13, Asb15, Asb6, Asb8, Ascc3, Ascl4, Ascl5, Asf1a, Asf1b, Asic3, Asl, Asprv1, Aspscr1, Asxl1, Atad1, Atad2, Atad2b, Atad3a, Atat1, Ate1, Atf1,
Atf2, Atf3, Atf4, Atf5, Atf6, Atf6b, Atf7, Atg101, Atg13, Atg14, Atg16l1, Atg16l2, Atg2a, Atg3, Atg4c, Atg5, Atg7, Atg9b, Atic, Atl1, Atmin, Atn1, Atosa, Atosb, Atp10a,
Atp11a, Atp1a1, Atp1a3, Atp2a2, Atp2b1, Atp2b2, Atp2b4, Atp2c1, Atp5f1d, Atp5mc1, Atp5mc3, Atp5po, Atp6v0a1, Atp6v0b, Atp6v0c, Atp6v0d1, Atp6v0d2, Atp6v0e, Atp6v1a, Atp6v1b2, Atp6v1c1, Atp6v1f, Atp6v1g2, Atp6v1h, Atp8a1,
Atp8b2, Atp8b4, Atp9a, Atp9b, Atpaf1, Atpaf2, Atraid, Atrnl1, Atxn1l, Atxn2, Atxn2l, Atxn3, Atxn7l2, Atxn7l3, AU040320, AU041133, Aunip, Aup1, Aurkaip1, Avil, Avl9, Avpi1, AW551984, Axin1, Azi2,
Azin1, B230307C23Rik, B3galt4, B3galt5, B3glct, B3gnt2, B4galnt1, B4galt7, B4gat1, B930094E09Rik, B9d1, B9d2, Baalc, Babam2, Bach1, Bach2, Bag1, Bag3, Bag4, Bahcc1, Baiap2, Baiap3, Bak1, Banf2, Banp,
Batf2, Batf3, Bax, Baz1a, Baz1b, Baz2a, Baz2b, Bbc3, Bbof1, Bbs1, Bbs10, Bbs5, Bbs7, Bbs9, Bbx, BC016579, BC024978, BC029722, BC049762, BC051142, Bcar3, Bcas2, Bcas3, Bcat1, Bcat2,
Bckdk, Bcl11b, Bcl2, Bcl2a1a, Bcl2a1b, Bcl2a1d, Bcl2l1, Bcl2l13, Bcl2l14, Bcl3, Bcl6, Bcl7c, Bcl9, Bcl9l, Bclaf1, Bclaf3, Bcorl1, Bcs1l, Bdkrb1, Bdp1, Bend3, Bend5, Bend6, Best1, Bet1,
Bet1l, Bfsp2, Bgn, Bhlhe40, Bicc1, Bicd2, Bicdl1, Bin1, Bin2, Birc2, Birc3, Birc5, Birc6, Blcap, Blmh, Bloc1s1, Bloc1s2, Bloc1s3, Bloc1s5, Bloc1s6, Bltp1, Blvra, Blzf1, Bmf, Bmi1,
Bmp2k, Bmpr1a, Bmpr2, Bnc2, Bnip2, Bnip3l, Bod1l, Bola1, Bola2, Borcs6, Bpgm, Bpifb4, Bpifc, Bptf, Braf, Brat1, Brca2, Brd1, Brd10, Brd2, Brd3, Brd4, Brd7, Brdt, Brf2,
Bri3, Brinp1, Brix1, Brms1, Brox, Brpf1, Brwd1, Bsdc1, Bsg, Bspry, Bst1, Btaf1, Btbd10, Btbd19, Btbd6, Btbd7, Btbd8, Btbd9, Btf3l4, Btg1, Btg2, Btla, Btn1a1, Btn2a2, Btnl10,
Bud13, Bud31, C1galt1c1, C1qbp, C1qtnf1, C1ra, C1s1, C2cd2l, C2cd3, C2cd5, C3, C3ar1, C87499, C8g, Ca11, Ca12, Ca13, Cab39, Cabcoco1, Cabyr, Cachd1, Cacna1b, Cacna1s, Cacnb2, Cacnb3,
Cacng2, Cacul1, Cage1, Calcoco1, Calcrl, Cald1, Calhm5, Calhm6, Calm1, Calm2, Calm3, Calr, Calr3, Calu, Camk2a, Camk2b, Camk2d, Camk2g, Camk4, Camkk2, Caml, Camta1, Camta2, Cand2, Canx,
Capn10, Capn2, Capn3, Capn5, Capns1, Caprin2, Capsl, Capza2, Capzb, Card11, Card19, Carm1, Carmil1, Casc3, Casp1, Casp12, Casp16, Casp3, Casp4, Casp8, Casp8ap2, Casq2, Cast, Catip, Catsper2,
Cav1, Cav2, Cavin2, Cavin3, Cavin4, Cbarp, Cbfb, Cbl, Cbln3, Cbx1, Cbx5, Cbx7, Cc2d1b, Ccar1, Ccar2, Ccdc107, Ccdc112, Ccdc12, Ccdc120, Ccdc126, Ccdc13, Ccdc137, Ccdc14, Ccdc141, Ccdc146,
Ccdc15, Ccdc150, Ccdc162, Ccdc163, Ccdc167, Ccdc17, Ccdc174, Ccdc18, Ccdc180, Ccdc184, Ccdc186, Ccdc191, Ccdc196, Ccdc22, Ccdc30, Ccdc33, Ccdc34, Ccdc38, Ccdc40, Ccdc50, Ccdc57, Ccdc62, Ccdc63, Ccdc71, Ccdc77,
Ccdc80, Ccdc86, Ccdc87, Ccdc88a, Ccdc88c, Ccdc9, Ccdc93, Ccdc9b, Cchcr1, Ccl12, Ccl2, Ccl22, Ccl24, Ccl27a, Ccl3, Ccl4, Ccl5, Ccl7, Ccl9, Ccm2, Ccn1, Ccn2, Ccn3, Ccn4, Ccnb1,
Ccnc, Ccnd2, Ccnd3, Ccng1, Ccng2, Ccnh, Ccni, Ccnl1, Ccnl2, Ccno, Ccnt2, Ccny, Ccnyl1, Ccr1, Ccr10, Ccr3, Ccr4, Ccr5, Ccr6, Ccr7, Ccr8, Ccs, Ccser2, Cct4, Cd101,
Cd109, Cd14, Cd151, Cd1d1, Cd2, Cd200, Cd200r1, Cd200r3, Cd22, Cd226, Cd244a, Cd24a, Cd274, Cd276, Cd28, Cd2ap, Cd300lb, Cd300ld, Cd300ld3, Cd300lf, Cd302, Cd38, Cd3g, Cd4, Cd40,
Cd40lg, Cd44, Cd46, Cd5, Cd52, Cd53, Cd55, Cd63, Cd68, Cd69, Cd7, Cd74, Cd79b, Cd80, Cd82, Cd84, Cd8b1, Cd9, Cdan1, Cdc14a, Cdc14b, Cdc16, Cdc20b, Cdc25a, Cdc26,
Cdc42, Cdc42bpa, Cdc42se2, Cdc45, Cdc6, Cdca2, Cdca4, Cdca5, Cdca7l, Cdca8, Cdh17, Cdh23, Cdhr1, Cdhr4, Cdip1, Cdipt, Cdiptos, Cdk11b, Cdk13, Cdk14, Cdk15, Cdk16, Cdk17, Cdk20, Cdk2ap1,
Cdk4, Cdk5, Cdk5rap1, Cdk7, Cdkl5, Cdkn2b, Cdkn2d, Cdnf, Cdon, Cds2, Cdt1, Cdyl, Cebpa, Cebpd, Cebpe, Celf2, Celf5, Celf6, Celsr1, Cenatac, Cenpa, Cenpc1, Cenpf, Cenpl, Cenpn,
Cenpo, Cenpp, Cenps, Cenpu, Cenpw, Cep104, Cep120, Cep126, Cep128, Cep162, Cep164, Cep250, Cep295, Cep295nl, Cep41, Cep57, Cep63, Cep70, Cep78, Cep83, Cep85, Cep89, Cep95, Cep97, Cercam,
Cerk, Cers2, Cetn3, Cetn4, Cfap20, Cfap251, Cfap45, Cfap46, Cfap52, Cfap54, Cfap97, Cfap97d1, Cfdp1, Cfh, Cflar, Cfp, Cggbp1, Cgref1, Ch25h, Chac1, Champ1, Chchd4, Chchd6, Chchd7, Chd1l,
Chd2, Chd4, Chd6, Chd7, Chdh, Chek1, Chek2, Chid1, Chit1, Chka, Chmp2a, Chmp4b, Chmp5, Chmp6, Chn1, Chordc1, Chp1, Chpf, Chpf2, Chrna1, Chrnb1, Chst11, Chst12, Chst15, Chsy1,
Ciao1, Ciao3, Ciapin1, Ciart, Cib1, Cib4, Cic, Cidec, Cimap2, Cimip3, Cinp, Cip2a, Cipc, Cirbp, Cisd1, Cisd3, Cish, Cit, Cited2, Ciz1, Ckap2, Ckap5, Cks2, Clasp1, Clasp2,
Clasrp, Clcc1, Clcf1, Clcn2, Clcn3, Clcn6, Clcn7, Cldn10, Cldn15, Cldn20, Cldn4, Clec12a, Clec16a, Clec2d, Clec2h, Clec4a1, Clec4a2, Clec4a3, Clec4d, Clec4e, Clec7a, Clic1, Clic4, Clint1, Clk3,
Clk4, Cln3, Cln5, Clp1, Clpb, Clpp, Clptm1l, Clpx, Clta, Cltc, Clu, Cluh, Clybl, Cmah, Cmc1, Cmc2, Cmc4, Cmip, Cmklr1, Cmss1, Cmtm6, Cmtr2, Cnbd2, Cnbp, Cndp2,
Cnih4, Cnksr1, Cnksr3, Cnn3, Cnnm3, Cnot1, Cnot12, Cnot4, Cnot6, Cnot6l, Cnot7, Cnot8, Cnppd1, Cnpy2, Cnpy3, Cnr2, Cntd1, Cntf, Cntn2, Cntnap1, Cntnap4, Cntrob, Coa7, Cobl, Cog1,
Cog4, Coil, Col10a1, Col12a1, Col13a1, Col15a1, Col18a1, Col1a1, Col27a1, Col28a1, Col4a2, Col5a2, Col6a1, Col6a3, Col7a1, Col8a1, Colgalt1, Colq, Commd1, Commd10, Commd3, Commd4, Commd6, Commd8, Commd9,
Comp, Comtd1, Cop1, Copb1, Copb2, Cops2, Cops3, Cops4, Cops7b, Cops8, Coq10b, Coq2, Coq3, Coq5, Coq6, Coq7, Coq8b, Coq9, Coro1a, Coro1c, Coro7, Cox14, Cox15, Cox18, Cox20,
Cox5a, Cox5b, Cox5b-ps, Cox7a1, Cox8a, Coxfa4l3, Cp, Cpa2, Cpa4, Cpa6, Cpeb1, Cpeb2, Cpeb3, Cpeb4, Cped1, Cplane1, Cpn1, Cpne1, Cpne2, Cpsf1, Cpsf6, Cpsf7, Cpt1a, Cpt2, Cr2,
Crabp2, Cracdl, Cracr2a, Creb1, Creb3l3, Creb5, Crebrf, Crebzf, Creg1, Creg2, Creld1, Crem, Cripto, Crispld2, Crk, Crlf1, Crlf2, Crls1, Crmp1, Crocc, Crtc2, Crtc3, Cry1, Cry2, Cryba2,
Cryba4, Crybb3, Crybg1, Crybg2, Crygn, Cryzl1, Cryzl2, Csdc2, Csde1, Cse1l, Csf1, Csf1r, Csf2, Csf3, Csgalnact2, Csn3, Csnk1a1, Csnk1d, Csnk1e, Csnk1g2, Csnk1g3, Csnk2b, Cspp1, Csrnp1, Csrp1,
Cst3, Cst7, Csta2, Csta3, Cstb, Cstdc4, Cstf2t, Cstf3, Ctbp1, Ctbp2, Ctc1, Ctdp1, Ctdsp1, Ctif, Ctla2a, Ctla2b, Ctla4, Ctnna1, Ctnna3, Ctnnal1, Ctnnb1, Ctnnbip1, Ctnnd1, Ctps1, Ctps2,
Ctsa, Ctsb, Ctsc, Ctsd, Ctss, Cttn, Ctu2, Ctxn2, Ctxnd1, Cuedc1, Cul4a, Cul4b, Cul5, Cuta, Cux1, Cux2, Cwc22, Cwc25, Cwf19l2, Cxcl10, Cxcl11, Cxcl14, Cxcl5, Cxcr5, Cxcr6,
Cxxc1, Cyb561, Cyb561d1, Cyb5r4, Cycs, Cyfip1, Cyfip2, Cyhr1, Cyp11a1, Cyp1a1, Cyp1b1, Cyp26a1, Cyp2s1, Cyp2u1, Cyp3a13, Cyp4f18, Cyp4v3, Cyp51, Cyren, Cyria, Cyrib, Cysltr1, Cysrt1, Cystm1, Cyth1,
Cyth3, Cyth4, Cytip, D130043K22Rik, D16Ertd472e, D3Ertd751e, D5Ertd579e, D8Ertd738e, D930020B18Rik, D930048N14Rik, Daam1, Dab2, Dab2ip, Dach2, Dact3, Daglb, Dap, Dapk2, Dapk3, Dapp1, Dars2, Dazap1, Dazap2, Dbi, Dbil5,
Dbr1, Dbt, Dcaf1, Dcaf10, Dcaf11, Dcaf12, Dcaf13, Dcaf6, Dcaf8, Dcakd, Dcdc2b, Dck, Dclk1, Dclk2, Dclre1a, Dclre1c, Dcn, Dcp1a, Dcph1, Dcst1, Dctn1, Dctn4, Dctn5, Dctpp1, Dcun1d3,
Dcun1d5, Ddah2, Ddc, Ddhd1, Ddi2, Ddias, Ddit3, Ddn, Ddost, Ddr1, Ddr2, Ddt, Ddx18, Ddx19a, Ddx19b, Ddx20, Ddx23, Ddx39a, Ddx39b, Ddx3x, Ddx3y, Ddx41, Ddx42, Ddx47, Ddx50,
Ddx51, Ddx55, Ddx56, Deaf1, Decr1, Dedd, Dedd2, Def8, Defb42, Degs1, Dennd11, Dennd1b, Dennd3, Dennd4b, Dennd4c, Dennd5b, Dennd6a, Dennd6b, Denr, Depdc1a, Depp1, Desi1, Desi2, Deup1, Dffb,
Dgat1, Dgcr8, Dgkd, Dgkz, Dglucy, Dguok, Dhcr24, Dhcr7, Dhdds, Dhfr, Dhps, Dhrs1, Dhrs11, Dhrs13, Dhrs7b, Dhrs9, Dhx16, Dhx29, Dhx32, Dhx33, Dhx34, Dhx35, Dhx36, Dhx38, Dhx40,
Dhx8, Diaph1, Diaph2, Dimt1, Dip2a, Dip2c, Disp1, Disp2, Disp3, Dixdc1, Dkkl1, Dlat, Dld, Dlg1, Dlg2, Dlg4, Dlgap4, Dlx1, Dlx2, Dlx4, Dmac2l, Dmap1, Dmd, Dmkn, Dmpk,
Dmtf1, Dmwd, Dmxl2, Dnaaf19, Dnaaf3, Dnaaf4, Dnaaf5, Dnah1, Dnah14, Dnah17, Dnah2, Dnah6, Dnah7a, Dnai2, Dnai7, Dnaja1, Dnaja3, Dnajb11, Dnajb12, Dnajb2, Dnajb4, Dnajb5, Dnajb6, Dnajb9, Dnajc1,
Dnajc10, Dnajc11, Dnajc12, Dnajc13, Dnajc15, Dnajc16, Dnajc17, Dnajc2, Dnajc25, Dnajc27, Dnajc3, Dnajc6, Dnajc7, Dnajc8, Dnase2a, Dnm3, Dnmt1, Dnmt3a, Dnmt3l, Dnpep, Dnph1, Dntt, Dnttip2, Dock10, Dock11,
Dock2, Dock4, Dock5, Dock9, Dohh, Dok2, Dok6, Dok7, Dolk, Dolpp1, Dop1a, Dop1b, Dot1l, Dpcd, Dpep2, Dph1, Dph3, Dph5, Dph7, Dpm2, Dpm3, Dpp4, Dpp7, Dpp8, Dpy19l3,
Dpy19l4, Dpysl2, Dram1, Drc1, Drc8, Drd5, Drg2, Dsp, Dst, Dstn, Dtl, Dtnb, Dtwd1, Dtx1, Dtx3, Dtx3l, Dtx4, Dtymk, Duox2, Duoxa1, Duoxa2, Dus1l, Dus3l, Dusp1, Dusp12,
Dusp14, Dusp16, Dusp18, Dusp19, Dusp2, Dusp22, Dusp28, Dusp3, Dusp4, Dusp5, Dusp6, Dusp7, Dusp8, Dvl1, Dvl2, Dync1i2, Dync2h1, Dynlt1, Dynlt2b, Dynlt4, Dynlt5, Dyrk1a, Dyrk1b, Dzip1, E030018B13Rik,
E2f1, E2f2, E2f6, E2f8, E4f1, Eaf2, Eapp, Ebf1, Ebi3, Ecd, Echdc1, Echdc3, Eci1, Ecm1, Ecpas, Ecsit, Eda2r, Edc3, Edc4, Eddm13, Edem2, Edil3, Edn1, Edrf1, Eef1a1,
Eef1akmt1, Eef1akmt3, Eef2, Eef2k, Eef2kmt, Eefsec, Eepd1, Efcab14, Efcab7, Efemp2, Efr3a, Efr3b, Eftud2, Egfr, Egr1, Egr2, Ehd1, Ehd3, Ehd4, Ehmt1, Eif1, Eif1a, Eif1ax, Eif2ak3, Eif2b1,
Eif2b4, Eif2b5, Eif2d, Eif2s1, Eif2s2, Eif2s3x, Eif3a, Eif3d, Eif3e, Eif3f, Eif3i, Eif3j1, Eif3j2, Eif4a1, Eif4a2, Eif4a3, Eif4e, Eif4e2, Eif4ebp2, Eif4enif1, Eif4g1, Eif4g2, Eif5, Eif5a, Eif5a2,
Eif5b, Elac2, Elavl1, Elavl2, Elf1, Elf2, Elf3, Elf4, Elf5, Elk4, Ell, Ell3, Elmo1, Elmo3, Elmod2, Elmod3, Eloa, Elob, Elobl, Elovl1, Elovl5, Elp1, Elp2, Emc10, Emc3,
Emc4, Emc6, Emc7, Emc9, Emd, Eme2, Emg1, Emid1, Emilin1, Emilin2, Eml1, Eml3, Eml4, Emp1, Emp3, Emsy, Emx2, En1, Eng, Engase, Enkd1, Enkur, Eno2, Eno4, Enoph1,
Enpep, Enpp2, Enthd1, Entpd1, Entpd2, Entpd3, Entpd5, Entpd6, Entpd7, Entpd8, Entr1, Entrep3, Eogt, Ep400, Epb41, Epb41l1, Epb41l2, Epc1, Epg5, Epha1, Epha2, Ephb3, Ephx1, Ephx3, Epm2aip1,
Epn1, Epn3, Epo, Eprs1, Eps15, Eps15l1, Eps8, Eps8l2, Erap1, Erbb3, Erbin, Ercc1, Ercc5, Ercc6l, Erg, Erg28, Ergic1, Eri2, Eri3, Erich1, Erich2, Erlin1, Erlin2, Ermp1, Ern1,
Ero1b, Erp44, Errfi1, Esd, Esf1, Espl1, Espn, Ess2, Esyt1, Esyt2, Esyt3, Etfbkmt, Etfdh, Etfrf1, Etl4, Etnk1, Etnk2, Ets1, Etv5, Etv6, Evi2a, Evi2b, Evi5, Evl, Evx1,
Ewsr1, Exd1, Exo5, Exoc2, Exoc5, Exoc6, Exoc7, Exosc3, Exosc4, Exosc7, Exph5, Ext1, Ext2, Extl2, Eya1, Eya2, Eya3, Ezh1, Ezh2, Ezr, F11r, F2r, F2rl1, F2rl2, F3,
F8, F8a, Faah, Faap100, Faap20, Fabp4, Fabp7, Fads1, Fads2, Faf1, Faf2, Fam107b, Fam110a, Fam110c, Fam111a, Fam114a1, Fam114a2, Fam117a, Fam117b, Fam120c, Fam124b, Fam133b, Fam13c, Fam149b, Fam161b,
Fam162a, Fam168a, Fam168b, Fam169b, Fam174a, Fam180a, Fam185a, Fam187b, Fam193a, Fam20a, Fam20b, Fam216a, Fam227b, Fam234a, Fam234b, Fam240a, Fam3a, Fam3b, Fam3c, Fam50a, Fam50b, Fam53c, Fam76a, Fam76b, Fam89a,
Fam8a1, Fam90a1b, Fam91a1, Fam98b, Fan1, Fanca, Fancb, Fancc, Fanci, Fancl, Far1, Farp1, Farsa, Fas, Fasn, Fastk, Fastkd1, Fat1, Fau, Fbf1, Fbh1, Fbl, Fblim1, Fbp2, Fbrs,
Fbxl2, Fbxl20, Fbxl3, Fbxl4, Fbxo28, Fbxo30, Fbxo31, Fbxo33, Fbxo34, Fbxo38, Fbxo4, Fbxo42, Fbxo45, Fbxo47, Fbxo7, Fbxw17, Fbxw2, Fbxw4, Fbxw5, Fbxw7, Fbxw8, Fbxw9, Fcer1g, Fcgr2b, Fcgr3,
Fcho1, Fcho2, Fchsd1, Fcrlb, Fdft1, Fdps, Fdx1, Fdx2, Fdxacb1, Fdxr, Fem1a, Fem1b, Fer1l4, Fermt3, Fez1, Fez2, Fezf2, Fgd1, Fgd2, Fgd3, Fgd4, Fgd6, Fgf18, Fgf9, Fgfbp3,
Fgfr1, Fgfr2, Fgl2, Fh1, Fhad1, Fhdc1, Fhip1b, Fhit, Fhl1, Fhod1, Fibp, Fignl1, Filip1, Fitm2, Fiz1, Fkbp15, Fkbp1a, Fkbp3, Fkbp9, Flacc1, Flad1, Fli1, Flna, Flnc, Flot1,
Flrt3, Flt3l, Flvcr1, Flvcr2, Flywch1, Fmc1, Fmn1, Fmnl1, Fmnl3, Fmo1, Fmo4, Fn1, Fn3k, Fn3krp, Fnbp1, Fnbp1l, Fnbp4, Fndc3a, Fndc7, Fnip1, Fntb, Focad, Fosl1, Fosl2, Foxa1,
Foxj3, Foxk2, Foxm1, Foxn3, Foxo3, Foxp1, Foxred1, Foxred2, Fpr2, Fpr3, Fra10ac1, Frat1, Frat2, Frg1, Frg2f1, Frmd4a, Frmd4b, Frmd6, Frs3, Fryl, Fscn1, Fsip1, Fstl1, Ftl1, Fuca1,
Fuca2, Fundc1, Fundc2, Furin, Fut7, Fuz, Fxr1, Fxyd4, Fxyd5, Fyb1, Fyn, Fyttd1, Fzr1, G2e3, G3bp1, G6pc1, G6pc3, Gaa, Gab3, Gabarap, Gabarapl1, Gabarapl2, Gabbr1, Gabpb2, Gadd45b,
Gadd45g, Gak, Gal3st1, Gale, Galk1, Galk2, Galnt1, Galnt11, Galnt15, Galnt2, Galnt9, Galr1, Galr3, Galt, Gan, Gapdh, Gapdhs, Gapvd1, Garem1, Garin1a, Garin1b, Garin3, Garin5a, Garnl3, Gas2,
Gas7, Gast, Gata3, Gata4, Gatad2a, Gatb, Gatc, Gba1, Gbe1, Gbf1, Gbp2, Gbp4, Gbp5, Gbp6, Gbp7, Gbp8, Gbp9, Gcat, Gcc1, Gcc2, Gck, Gckr, Gclc, Gclm, Gcnt1,
Gcnt2, Gcnt4, Gcsh, Gdap2, Gdf9, Gdi1, Gdpd3, Gdpgp1, Gem, Gemin5, Gemin6, Gen1, Get3, Get4, Gfpt2, Gfra1, Gga3, Ggact, Ggn, Ggnbp1, Ggnbp2, Ggt7, Ggta1, Ghdc, Gid4,
Gigyf2, Gimap5, Gimap6, Gimap7, Gimap8, Gins2, Gins3, Gins4, Gipc1, Gipc2, Git2, Gja1, Gjb4, Gjc2, Gk5, Gla, Glb1, Glb1l, Glce, Glg1, Gli3, Glipr1, Glis1, Glis2, Glis3,
Glod4, Glrp1, Glrx, Glrx2, Glrx5, Gls, Gltp, Glud1, Glul, Glyr1, Gm10032, Gm10160, Gm10271, Gm10300, Gm10382, Gm10392, Gm10642, Gm10644, Gm10645, Gm10699, Gm10722, Gm10941, Gm10961, Gm11042, Gm11146,
Gm11175, Gm11983, Gm12728, Gm14137, Gm14548, Gm15517, Gm16181, Gm16253, Gm17268, Gm17349, Gm20390, Gm20403, Gm20441, Gm20489, Gm20661, Gm20715, Gm21992, Gm26920, Gm26965, Gm28036, Gm28044, Gm28051, Gm28053, Gm29094, Gm29427,
Gm3336, Gm42674, Gm42878, Gm43191, Gm43302, Gm43518, Gm43720, Gm43738, Gm44503, Gm4861, Gm4922, Gm49342, Gm49948, Gm5113, Gm5148, Gm5444, Gm5447, Gm5464, Gm5475, Gm5617, Gm6899, Gm7008, Gm8369, Gm9961, Gmds,
Gmeb2, Gmfb, Gmfg, Gmip, Gna11, Gna13, Gna15, Gnai2, Gnai3, Gnao1, Gnas, Gnat2, Gnb1, Gnb2, Gne, Gng2, Gng4, Gng5, Gngt2, Gnpat, Gnpda1, Gnpnat1, Gns, Golga1, Golga2,
Golga3, Golga5, Golga7, Golgb1, Golph3, Gon4l, Gon7, Gorasp1, Gorasp2, Gosr1, Got2, Gpaa1, Gpalpp1, Gpank1, Gpat3, Gpatch1, Gpatch2l, Gpatch3, Gpbp1, Gpc2, Gpcpd1, Gpd2, Gphb5, Gphr, Gpkow,
Gpn3, Gpnmb, Gpr107, Gpr132, Gpr137c, Gpr141, Gpr146, Gpr151, Gpr153, Gpr155, Gpr160, Gpr162, Gpr171, Gpr174, Gpr176, Gpr18, Gpr19, Gpr3, Gpr35, Gpr39, Gpr65, Gpr85, Gpr87, Gprc5a, Gprin3,
Gpt2, Gpx1, Gramd1a, Gramd1c, Gramd2b, Gramd4, Grap, Grb10, Grb7, Grcc10, Greb1l, Grin1, Grip1, Grk3, Grk4, Grm6, Grn, Grpel1, Grpel2, Gsdma2, Gse1, Gsk3b, Gsn, Gspt1, Gsr,
Gss, Gsta1, Gsta4, Gstcd, Gstm1, Gstm5, Gsto1, Gsto2, Gstp1, Gstp3, Gstt2, Gstt3, Gtf2a1, Gtf2a2, Gtf2b, Gtf2e1, Gtf2e2, Gtf2f1, Gtf2f2, Gtf2h1, Gtf2h3, Gtf2h4, Gtf2h5, Gtf2i, Gtf3c1,
Gtf3c3, Gtf3c5, Gtf3c6, Gtpbp2, Gtpbp3, Gtpbp4, Gtpbp8, Gtse1, Gtsf1, Guca2a, Gucd1, Guf1, Guk1, Gxylt1, Gypc, Gys1, Gzmb, H13, H1f1, H1f10, H1f2, H1f3, H1f4, H1f8, H2-D1,
H2-DMa, H2-DMb2, H2-Eb1, H2-K1, H2-Q10, H2-Q4, H2-T24, H2ac11, H2ac13, H2ac18, H2ac20, H2ac22, H2ac23, H2ac4, H2ac6, H2ac7, H2ac8, H2ax, H2bc14, H2bc18, H2bc21, H2bc4, H2bc7, H2bc9, H3-3a,
H3c1, H3c2, H4c1, H6pd, Hal, Hap1, Harbi1, Hars2, Haspin, Haus2, Haus5, Haus8, Havcr2, Hbegf, Hbp1, Hbs1l, Hccs, Hcfc1, Hcfc1r1, Hcfc2, Hcls1, Hcst, Hdac10, Hdac11, Hdac4,
Hdac5, Hdac7, Hdac8, Hdac9, Hdc, Hddc3, Hdgf, Hdgfl2, Hdhd3, Hdhd5, Hdlbp, Heatr3, Heca, Hectd3, Heg1, Helq, Helz2, Hemk1, Hepacam2, Hephl1, Herc2, Herc4, Herpud1, Herpud2, Hes3,
Hes6, Hexa, Hexim2, Hfe, Hgf, Hgs, Hgsnat, Hhex, Hibadh, Hibch, Hic2, Hif1a, Hif3a, Higd2a, Hikeshi, Hilpda, Hinfp, Hint1, Hint3, Hipk1, Hipk3, Hipk4, Hira, Hirip3, Hist1h2ap,
Hivep1, Hjurp, Hk1, Hk2, Hlf, Hmbox1, Hmbs, Hmces, Hmcn1, Hmcn2, Hmga1, Hmgb1, Hmgb3, Hmgcl, Hmgcr, Hmgcs1, Hmgn2, Hmgxb4, Hmmr, Hmox1, Hmox2, Hnrnpa1, Hnrnpa2b1, Hnrnpc, Hnrnpd,
Hnrnpdl, Hnrnph2, Hnrnph3, Hnrnpk, Hnrnpl, Hnrnpm, Hnrnpr, Hnrnpu, Hnrnpul2, Hoga1, Hook2, Hormad2, Hoxa1, Hoxa3, Hoxa4, Hoxa5, Hoxa9, Hoxb9, Hoxc10, Hoxc5, Hp1bp3, Hpcal4, Hpn, Hps1, Hps3,
Hps4, Hps5, Hps6, Hpse, Hrh1, Hrob, Hs3st1, Hs3st3a1, Hscb, Hsd11b1, Hsd17b10, Hsd17b7, Hsd17b8, Hsf2, Hsf2bp, Hsp90aa1, Hsp90ab1, Hspa13, Hspa14, Hspa4, Hspa4l, Hspa5, Hspa8, Hspa9, Hspb2,
Hspb6, Hspb7, Hspbap1, Hspd1, Hspe1, Hsph1, Htr2b, Htra1, Htra2, Htra3, Hus1, Huwe1, Hyal1, Hycc1, Hypk, Iars1, Iba57, Ibtk, Ica1, Icam5, Ice2, Icos, Id3, Ide, Idh1,
Idh3a, Idh3g, Idi1, Idnk, Ido2, Idua, Ier2, Ier5, Ifi203, Ifi204, Ifi205, Ifi206, Ifi209, Ifi211, Ifi213, Ifi27l2a, Ifi30, Ifi35, Ifi47, Ifih1, Ifit1, Ifit1bl2, Ifit3, Ifit3b, Ifitm10,
Ifitm2, Ifitm3, Ifna14, Ifnar1, Ifrd1, Ifrd2, Ift122, Ift172, Ift20, Ift22, Ift38, Ift46, Ift57, Ift70a1, Ift81, Ift88, Igf2r, Igfbp4, Igfbp6, Ighj1, Ighmbp2, Ighv8-4, Ighv9-4, Iglon5, Igsf5,
Igsf6, Igsf8, Igsf9, Igsf9b, Ikbke, Ikbkg, Ikzf3, Ikzf4, Ikzf5, Il11, Il12a, Il12b, Il12rb1, Il13ra2, Il15ra, Il16, Il17a, Il17f, Il17rb, Il18rap, Il1a, Il1b, Il1r1, Il1rap, Il1rl1,
Il1rl2, Il1rn, Il2, Il20ra, Il20rb, Il21, Il21r, Il23a, Il23r, Il24, Il27, Il2ra, Il2rb, Il2rg, Il31, Il3ra, Il4i1, Il4ra, Il6, Il6ra, Il6st, Il7r, Il9, Ilf2, Ilf3,
Ilk, Ilrun, Impact, Impdh1, Impdh2, Inafm1, Inava, Ing2, Ing3, Ing4, Inhba, Inhca, Inip, Inka1, Inka2, Ino80, Ino80b, Ino80c, Ino80e, Inpp1, Inpp4a, Inpp4b, Inpp5a, Inpp5b, Inpp5d,
Inpp5f, Inpp5k, Insig1, Insig2, Insr, Ints1, Ints10, Ints12, Ints13, Ints4, Ints5, Ints6l, Ints7, Intu, Ip6k1, Ipo4, Ipo5, Ippk, Iqank1, Iqcc, Iqcf1, Iqcg, Iqgap2, Iqsec1, Irag2,
Irak1, Irak2, Irf1, Irf2, Irf2bpl, Irf4, Irf5, Irf9, Irgm1, Irgm2, Irgq, Irs2, Isca1, Isca2, Iscu, Isg15, Isg20, Isl2, Isoc1, Isoc2b, Ist1, Isy1, Itfg1, Itga1, Itga2b,
Itga4, Itga6, Itgal, Itgax, Itgb1, Itgb2, Itgb3bp, Itgb4, Itgb5, Itgb7, Itgb8, Itih2, Itih5, Itpk1, Itpka, Itpkb, Itprid2, Itprip, Itpripl1, Itsn1, Ivd, Ivns1abp, Izumo1r, Izumo4, Jade1,
Jak1, Jak2, Jak3, Jmjd1c, Jmjd4, Jmjd6, Josd1, Jpt1, Jsrp1, Jtb, Jun, Junb, Jund, Kalrn, Kank3, Kansl3, Kars1, Kash5, Kat2b, Kat6a, Kat6b, Kat8, Katna1, Katnal1, Katnal2,
Katnbl1, Katnip, Kazald1, Kbtbd11, Kbtbd4, Kbtbd6, Kbtbd7, Kbtbd8, Kcna3, Kcnab1, Kcnab2, Kcnab3, Kcnd3, Kcnh1, Kcnk10, Kcnk2, Kcnk7, Kcnn4, Kcnq3, Kctd10, Kctd12, Kctd13, Kctd18, Kctd20, Kctd4,
Kctd5, Kctd9, Kdelr3, Kdm1a, Kdm1b, Kdm2b, Kdm3a, Kdm3b, Kdm4a, Kdm4c, Kdm5a, Kdm5b, Kdm6a, Kdm8, Keap1, Khdc4, Khdrbs1, Khnyn, Kiaa0100, Kidins220, Kif11, Kif18a, Kif1b, Kif21a, Kif26b,
Kif2a, Kif2c, Kif4, Kif5c, Kifc1, Kifc2, Kifc5b, Klc1, Klc3, Klf10, Klf11, Klf13, Klf2, Klf3, Klf4, Klf9, Klhdc10, Klhdc4, Klhdc8b, Klhl12, Klhl15, Klhl17, Klhl2, Klhl20, Klhl21,
Klhl22, Klhl28, Klhl3, Klhl36, Klhl40, Klhl41, Klhl42, Klhl6, Klhl7, Klk10, Klk1b11, Klk9, Klra2, Klrb1b, Klrb1c, Klrb1f, Klrc1, Klrc2, Klrc3, Klre1, Klrk1, Kmo, Kmt2a, Kmt2e, Kmt5a,
Kmt5c, Knl1, Kpna1, Kpna3, Kpnb1, Kremen1, Kri1, Krr1, Krt13, Krt16, Krt32, Krt33a, Krt6b, Krt80, Krt86, Krtap1-5, Krtap12-21, Krtap2-22, Krtap4-16, Krtap4-25, Krtap5-4, Ksr1, Kxd1, L1cam, L1td1,
L2hgdh, L3mbtl3, Lactb2, Lag3, Lair1, Lamc2, Lamp1, Lamtor1, Lamtor5, Laptm4a, Laptm4b, Laptm5, Large1, Larp1, Larp1b, Larp4, Larp4b, Larp7, Lars1, Lars2, Las1l, Lasp1, Lat, Lat2, Lbh,
Lbhd1, Lbp, Lbr, Lck, Lclat1, Lcmt1, Lcp2, Lct, Lctl, Ldaf1, Ldah, Ldb1, Ldb2, Ldb3, Ldc1, Ldha, Ldhd, Ldlr, Ldlrad4, Ldlrap1, Lef1, Lekr1, Lemd2, Lemd3, Lenep,
Leng8, Leprotl1, Letm2, Lfng, Lgals2, Lgals3, Lgals7, Lgalsl, Lgi4, Lgr6, Lhfpl2, Lhx1, Lhx2, Lhx6, Lhx9, Lias, Lif, Lig1, Lig4, Lilra6, Lilrb4a, Lilrb4b, Limch1, Limd2, Limk2,
Lims1, Lin37, Lin54, Lipa, Lipe, Liph, Lipn, Lipt1, Litafd, Lix1l, Lman1, Lmbrd1, Lmf2, Lmna, Lmntd1, Lmtk2, Lnpep, Lnpk, Lnx1, Lonp1, Lonp2, Lox, Loxl1, Lpar1, Lpar2,
Lpar5, Lpcat3, Lpin1, Lpin3, Lpp, Lratd2, Lrba, Lrif1, Lrig1, Lrig3, Lrp1, Lrp10, Lrp6, Lrp8, Lrpap1, Lrrc15, Lrrc24, Lrrc26, Lrrc27, Lrrc28, Lrrc3c, Lrrc40, Lrrc47, Lrrc51, Lrrc57,
Lrrc59, Lrrc63, Lrrc66, Lrrc73, Lrrc74b, Lrrc8a, Lrrc8b, Lrrc8c, Lrrc8d, Lrrc8e, Lrrd1, Lrrfip1, Lrrfip2, Lrrk1, Lrrn4cl, Lrtm1, Lrtm2, Lsm1, Lsm12, Lsm2, Lsm4, Lsm6, Lsp1, Lsr, Lss,
Lta, Lta4h, Ltbp1, Ltbp4, Lurap1, Ly6d, Ly6e, Ly6g6d, Ly75, Ly9, Ly96, Lypla2, Lyrm1, Lyrm7, Lyrm9, Lyset, Lysmd1, Lysmd3, Lyz2, Lyzl1, Lzic, Lztfl1, Lztr1, Macf1, Maco1,
Macrod1, Macroh2a1, Mad1l1, Mad2l1bp, Maea, Mafa, Mafb, Maff, Mafg, Mafk, Magi3, Magoh, Magohb, Malsu1, Malt1, Maml2, Maml3, Mamld1, Mamstr, Man1a, Man1a2, Man1b1, Man2a1, Man2c1, Manba,
Manbal, Map1a, Map1lc3a, Map1lc3b, Map2k1, Map2k2, Map2k4, Map2k6, Map3k4, Map3k5, Map3k7, Map3k7cl, Map3k8, Map4, Map4k4, Map4k5, Map7d1, Map9, Mapk1, Mapk14, Mapk1ip1, Mapk3, Mapk6, Mapk8, Mapkap1,
Mapkapk2, Mapkapk3, Mapkapk5, Mapkbp1, Mapre1, Mapre2, Mapre3, Mapt, Marchf10, Marchf3, Marchf8, Marcks, Marf1, Mark2, Mars1, Mars2, Masp2, Mast2, Mast4, Mastl, Mat2a, Mat2b, Matk, Matr3, Max,
Mbd2, Mbd5, Mbd6, Mbnl1, Mbnl2, Mbnl3, Mboat7, Mbtd1, Mbtps2, Mcam, Mcat, Mccc1, Mcee, Mcemp1, Mcf2l, Mcl1, Mcm3, Mcm3ap, Mcm6, Mcoln1, Mcph1, Mcpt8, Mcrip1, Mctp1, Mctp2,
Mdc1, Mdfi, Mdfic, Mdga1, Mdh2, Mdk, Mdm2, Mdm4, Mdn1, Mdp1, Me1, Me3, Meaf6, Mecom, Mecr, Med13, Med14, Med16, Med19, Med21, Med27, Med28, Med4, Med6, Med7,
Med9, Medag, Mef2c, Mef2d, Megf11, Megf6, Megf9, Men1, Mepce, Mertk, Met, Metap1, Metap1d, Metap2, Mettl1, Mettl13, Mettl14, Mettl15, Mettl16, Mettl18, Mettl2, Mettl21a, Mettl26, Mettl27, Mettl5,
Mettl9, Mex3b, Mex3c, Mex3d, Mfap1a, Mfap1b, Mfap3, Mff, Mfsd1, Mfsd11, Mfsd12, Mfsd2a, Mfsd6, Mgat1, Mgat4a, Mgat5, Mgme1, Mgst2, Mgst3, Mia3, Mib1, Mib2, Mical2, Micall1, Micu1,
Micu3, Mid1, Mid1ip1, Mideas, Midn, Mief1, Mien1, Mif, Milr1, Mims1, Mindy3, Mink1, Mipep, Misfa, Mitd1, Mix23, Mkks, Mknk1, Mknk2, Mkrn2, Mlec, Mlf2, Mlh1, Mlkl, Mllt1
